Organism: Mus musculus
Source: MSigDB 2026.2.Mm, Mammalian Phenotype Ontology

Members (9):
Col2a1, Crkl, Fat1, Foxh1, Ndst1, Nosip, Pgap1, Pign, Zic2

Set: MP_PROBOSCIS
a long, cylindrical protuberance of the face that, in cyclopia or ethmocephaly, represents the nose
Exact source: MP:0006290
